# myotonic dystrophy type 2

Organism: Drosophila melanogaster
Source: Alliance of Genome Resources disease annotations
Evidence codes: IEA electronic annotation

A myotonic disease that is characterized by myotonia and progressive, proximal muscle wasting and weakness affecting the skeletal and smooth muscles of the neck, shoulders, elbows and hips and has material basis in the autosomal dominant inheritance of the CNBP (ZNF9) gene containing an expansion of a CCTG repeat in intron one.

Associated genes (2):
- CNBP (CCHC-type zinc finger nucleic acid binding protein): implicated, CEA (P{GSV6}CNBP<GS11716>) PMID:34517941; CEA (P{GD7370}unspecified) PMID:34517941 | implicated via orthology, IEA based on CNBP (Hsa), GIS2 (Sce)
- mbl (muscleblind): implicated, CEA (P{lacW}mbl<k05507b>) PMID:16927100

Identifier: DOID:0050759
Synonyms: proximal myotonic dystrophy; proximal myotonic myopathy; Ricker disease; Ricker syndrome
Parent terms: is a myotonic disease
